Organism: Xenopus laevis
Source: Gene Ontology annotations
Aspect: cellular component
Evidence codes: IEA electronic annotation

Genes annotated directly (1):
- sqstm1.L (sequestosome 1 L homeolog): located in, IEA

Further genes annotated to more specific terms (5):
- arih1.L (ariadne RBR E3 ubiquitin protein ligase 1 L homeolog)
- nbn.L (nibrin L homeolog)
- pabpn1.L (poly(A) binding protein, nuclear 1 L homeolog)
- pabpn1.S (poly(A) binding protein, nuclear 1 S homeolog)
- tpr.S (translocated promoter region, nuclear basket protein S homeolog)

GO term: inclusion body
A discrete intracellular part formed of aggregated molecules such as proteins or other biopolymers.
Identifier: GO:0016234
Parent terms: is a intracellular anatomical structure
Child terms with annotated genes: nuclear inclusion body (4); Lewy body (1)
